Disease: X-linked reticulate pigmentary disorder
Species: Danio rerio
Database: Alliance of Genome Resources disease annotations
Description: A pigmentation disease characterized by early onset of recurrent respiratory infections, failure to thrive resulting from inflammatory gastroenteritis or colitis, and reticular pigmentation abnormalities of the skin in hemizygous males and only pigmentary abnormalities along the lines of Blaschko in heterozygous females that has material basis in mutation in the POLA1 gene on chromosome Xp22.1-p21.3.
Identifier: DOID:0111834
Synonyms: familial cutaneous amyloidosis; Partington disease; PDR; Pigmentary disorder, reticulate, with systemic manifestations, X-linked; reticulate pigmentary disorder with systemic manifestations; X-linked reticulate pigmentary disorder with systemic manifestations
Parent terms: is a X-linked monogenic disease; is a pigmentation disease; is a Familial Amyloidosis; is a Genetic Skin Diseases
Evidence codes: IEA electronic annotation

Associated genes (1):
- pola1 (polymerase (DNA directed), alpha 1): implicated via orthology, IEA based on POLA1 (Hsa)
